# Skin Ulcer

Organism: Homo sapiens
Source: Harmonizome dataset DisGeNET Gene-Phenotype Associations
Set type: phenotype
Association: gene-phenotype associations curated from genetic association studies
Measurement: genetic association by data aggregation from genome-wide association and other genetic association studies

A discontinuity of the skin exhibiting complete loss of the epidermis and often portions of the dermis and even subcutaneous fat. (Human Phenotype Ontology, HP_0200042)

Genes (150):
- AFAP1L2 (actin filament associated protein 1 like 2)
- AK2 (adenylate kinase 2)
- ANGPT1 (angiopoietin 1)
- ANK1 (ankyrin 1)
- ANTXR2 (ANTXR cell adhesion molecule 2)
- AQP5 (aquaporin 5)
- ATP2C1 (ATPase secretory pathway Ca2+ transporting 1)
- BMS1 (BMS1 ribosome biogenesis factor)
- BTK (Bruton tyrosine kinase)
- CAV1 (caveolin 1)
- CCN2 (cellular communication network factor 2)
- CCR6 (C-C motif chemokine receptor 6)
- CD1A (CD1a molecule)
- CD28 (CD28 molecule)
- CLEC7A (C-type lectin domain containing 7A)
- CNOT1 (CCR4-NOT transcription complex subunit 1)
- COL17A1 (collagen type XVII alpha 1 chain)
- COL1A1 (collagen type I alpha 1 chain)
- COL3A1 (collagen type III alpha 1 chain)
- CRP (C-reactive protein)
- CTC1 (CST telomere replication complex component 1)
- CTLA4 (cytotoxic T-lymphocyte associated protein 4)
- CXCL12 (C-X-C motif chemokine ligand 12)
- CXCL8 (C-X-C motif chemokine ligand 8)
- CYBA (cytochrome b-245 alpha chain)
- CYBB (cytochrome b-245 beta chain)
- CYBC1 (cytochrome b-245 chaperone 1)
- DKC1 (dyskerin pseudouridine synthase 1)
- DLL4 (delta like canonical Notch ligand 4)
- DOCK8 (dedicator of cytokinesis 8)
- EGF (epidermal growth factor)
- EPB42 (erythrocyte membrane protein band 4.2)
- FCGR2A (Fc gamma receptor IIa)
- GABPA (GA binding protein transcription factor subunit alpha)
- GALNS (galactosamine (N-acetyl)-6-sulfatase)
- GAST (gastrin)
- GBE1 (1,4-alpha-glucan branching enzyme 1)
- GCG (glucagon)
- GJB2 (gap junction protein beta 2)
- GJB6 (gap junction protein beta 6)
- GNAQ (G protein subunit alpha q)
- GRHL2 (grainyhead like transcription factor 2)
- HAVCR2 (hepatitis A virus cellular receptor 2)
- HBB (hemoglobin subunit beta)
- HGF (hepatocyte growth factor)
- HLA-B (major histocompatibility complex, class I, B)
- HLA-DPA1 (major histocompatibility complex, class II, DP alpha 1)
- HLA-DPB1 (major histocompatibility complex, class II, DP beta 1)
- HLA-DRB1 (major histocompatibility complex, class II, DR beta 1)
- IDH1 (isocitrate dehydrogenase (NADP(+)) 1)
- IDH2 (isocitrate dehydrogenase (NADP(+)) 2)
- IFIH1 (interferon induced with helicase C domain 1)
- IFNA1 (interferon alpha 1)
- IFNA13 (interferon alpha 13)
- IGF1 (insulin like growth factor 1)
- IKBKG (inhibitor of nuclear factor kappa B kinase regulatory subunit gamma)
- IL12B (interleukin 12B)
- IL17F (interleukin 17F)
- IL17RA (interleukin 17 receptor A)
- IL17RC (interleukin 17 receptor C)
- IL2 (interleukin 2)
- IRF5 (interferon regulatory factor 5)
- ITGB2 (integrin subunit beta 2)
- KIAA0319L (KIAA0319 like)
- KIF11 (kinesin family member 11)
- KRT1 (keratin 1)
- KRT10 (keratin 10)
- LAD1 (ladinin 1)
- LAMA3 (laminin subunit alpha 3)
- LBR (lamin B receptor)
- LMNA (lamin A/C)
- LYST (lysosomal trafficking regulator)
- MBTPS2 (membrane bound transcription factor peptidase, site 2)
- MDM2 (MDM2 proto-oncogene)
- MET (MET proto-oncogene, receptor tyrosine kinase)
- MLX (MAX dimerization protein MLX)
- MMP9 (matrix metallopeptidase 9)
- MSC (musculin)
- NCAM1 (neural cell adhesion molecule 1)
- NCF1 (neutrophil cytosolic factor 1)
- NCF2 (neutrophil cytosolic factor 2)
- NCF4 (neutrophil cytosolic factor 4)
- NFE2L2 (NFE2 like bZIP transcription factor 2)
- NGF (nerve growth factor)
- NHP2 (NHP2 ribonucleoprotein)
- NOD2 (nucleotide binding oligomerization domain containing 2)
- NOP10 (NOP10 ribonucleoprotein)
- NOS3 (nitric oxide synthase 3)
- NOTCH2 (notch receptor 2)
- NOTCH3 (notch receptor 3)
- NR1I2 (nuclear receptor subfamily 1 group I member 2)
- NTRK1 (neurotrophic receptor tyrosine kinase 1)
- OCRL (OCRL inositol polyphosphate-5-phosphatase)
- OGT (O-linked N-acetylglucosamine (GlcNAc) transferase)
- PAGR1 (PAXIP1 associated glutamate rich protein 1)
- PARN (poly(A)-specific ribonuclease)
- PCNA (proliferating cell nuclear antigen)
- PDGFB (platelet derived growth factor subunit B)
- PDGFRB (platelet derived growth factor receptor beta)
- PECAM1 (platelet and endothelial cell adhesion molecule 1)
- PEPD (peptidase D)
- PERP (p53 apoptosis effector related to PMP22)
- PGM3 (phosphoglucomutase 3)
- PIGL (phosphatidylinositol glycan anchor biosynthesis class L)
- PIK3CA (phosphatidylinositol-4,5-bisphosphate 3-kinase catalytic subunit alpha)
- PIK3CB (phosphatidylinositol-4,5-bisphosphate 3-kinase catalytic subunit beta)
- PIK3CD (phosphatidylinositol-4,5-bisphosphate 3-kinase catalytic subunit delta)
- PIK3CG (phosphatidylinositol-4,5-bisphosphate 3-kinase catalytic subunit gamma)
- PKP1 (plakophilin 1)
- PLG (plasminogen)
- PROS1 (protein S)
- PRTN3 (proteinase 3)
- PSTPIP1 (proline-serine-threonine phosphatase interacting protein 1)
- PTH1R (parathyroid hormone 1 receptor)
- PTPN22 (protein tyrosine phosphatase non-receptor type 22)
- PUF60 (poly(U) binding splicing factor 60)
- RTEL1 (regulator of telomere elongation helicase 1)
- SFI1 (SFI1 centrin binding protein)
- SIRT1 (sirtuin 1)
- SLC39A4 (solute carrier family 39 member 4)
- SLC4A1 (solute carrier family 4 member 1 (Diego blood group))
- SMN1 (survival of motor neuron 1, telomeric)
- SMN2 (survival of motor neuron 2, centromeric)
- SNRNP70 (small nuclear ribonucleoprotein U1 subunit 70)
- SOD1 (superoxide dismutase 1)
- SPTA1 (spectrin alpha, erythrocytic 1)
- SPTB (spectrin beta, erythrocytic)
- SPTLC2 (serine palmitoyltransferase long chain base subunit 2)
- STAT3 (signal transducer and activator of transcription 3)
- TAP1 (transporter 1, ATP binding cassette subfamily B member)
- TAP2 (transporter 2, ATP binding cassette subfamily B member)
- TAPBP (TAP binding protein)
- TERT (telomerase reverse transcriptase)
- TFAP2A (transcription factor AP-2 alpha)
- TIMP1 (TIMP metallopeptidase inhibitor 1)
- TIMP2 (TIMP metallopeptidase inhibitor 2)
- TINF2 (TERF1 interacting nuclear factor 2)
- TNFRSF1B (TNF receptor superfamily member 1B)
- TP63 (tumor protein p63)
- TRAF3IP2 (TRAF3 interacting protein 2)
- TREX1 (three prime repair exonuclease 1)
- TRPV3 (transient receptor potential cation channel subfamily V member 3)
- USB1 (U6 snRNA biogenesis phosphodiesterase 1)
- VEGFA (vascular endothelial growth factor A)
- WAS (WASP actin nucleation promoting factor)
- WIPF1 (WAS/WASL interacting protein family member 1)
- WNK1 (WNK lysine deficient protein kinase 1)
- WNT10A (Wnt family member 10A)
- WRAP53 (WD repeat containing antisense to TP53)
- WRN (WRN RecQ like helicase)

Link: https://www.disgenet.org/browser/0/1/0/C0037299
